# maturation of SSU-rRNA from tricistronic rRNA transcript (SSU-rRNA, 5.8S rRNA, LSU-rRNA)

Organism: Danio rerio
Source: Gene Ontology annotations
Aspect: biological process
Evidence codes: IBA biological aspect of ancestor; IMP mutant phenotype

Any process involved in the maturation of a precursor Small SubUnit (SSU) ribosomal RNA (rRNA) molecule into a mature SSU-rRNA molecule from the pre-rRNA molecule originally produced as a tricistronic rRNA transcript that contains the Small Subunit (SSU) rRNA, 5.8S rRNA, and the Large Subunit (LSU) in that order from 5' to 3' along the primary transcript.

Genes annotated directly (2):
- heatr1 (HEAT repeat containing 1): acts upstream of or within, IMP PMID:16531401 | involved in, IBA
- utp25 (UTP25 small subunit processor component): acts upstream of or within, IMP PMID:28263972 | involved in, IBA

Genes annotated directly: involved in, IBA (9):
- bms1 (BMS1 ribosome biogenesis factor)
- utp23 (UTP23 small subunit processome component)
- dcaf13 (ddb1 and cul4 associated factor 13)
- ngdn (neuroguidin, EIF4E binding protein)
- nol10 (nucleolar protein 10)
- rrp36 (ribosomal RNA processing 36)
- tsr2 (TSR2 ribosome maturation factor)
- tsr1 (TSR1 ribosome maturation factor)
- aatf (apoptosis antagonizing transcription factor)

Further genes annotated to more specific terms (6):
- fbxw11a (F-box and WD repeat domain containing 11a)
- kri1 (KRI1 homolog)
- noc4l (nucleolar complex associated 4 homolog)
- pdcd11 (programmed cell death 11)
- rps21 (ribosomal protein S21)
- rrp9 (ribosomal RNA processing 9, U3 small nucleolar RNA binding protein)

Identifier: GO:0000462
Parent terms: is a maturation of SSU-rRNA
Child terms with annotated genes: endonucleolytic cleavage in ITS1 to separate SSU-rRNA from 5.8S rRNA and LSU-rRNA from tricistronic rRNA transcript (SSU-rRNA, 5.8S rRNA, LSU-rRNA) (4); endonucleolytic cleavage to generate mature 3'-end of SSU-rRNA from (SSU-rRNA, 5.8S rRNA, LSU-rRNA) (1); endonucleolytic cleavage to generate mature 5'-end of SSU-rRNA from (SSU-rRNA, 5.8S rRNA, LSU-rRNA) (1); endonucleolytic cleavage in 5'-ETS of tricistronic rRNA transcript (SSU-rRNA, 5.8S rRNA, LSU-rRNA) (2)
